B cell, Kidney (part 1 of 2)
Homo sapiens, CellMarker 2.0

Cell Ontology: CL:0000236
Papers: Macrophage subclasses and proliferation in childhood IgA glomerulonephritis. American journal of kidney diseases : the official journal of the National Kidney 2001 (PMID 11273870) | Molecular phenotypes of acute rejection predict kidney graft prognosis. Journal of the American Society of Nephrology : JASN 2009 (PMID 19797166) | Human proximal tubule epithelial cells modulate autologous B-cell function. Nephrology, dialysis, transplantation : official publication of the European Dialysis and Transplant Association 2015 (PMID 26058593) | Plasma Soluble (Pro)renin Receptor Reflects Renal Damage. PloS one 2016 (PMID 27228084) | Single-cell transcriptomes from human kidneys reveal the cellular identity of renal tumors. Science (New York, N.Y.) 2018 (PMID 30093597) | The immune cell landscape in kidneys of patients with lupus nephritis. Nature immunology 2019 (PMID 31209404) | Phosphatidylethanolamine binding protein-4 (PEBP4) is increased in IgA nephropathy and is associated with IgA-positive B-cells in affected kidneys. Journal of autoimmunity 2019 (PMID 31402200) | Immune Cell Infiltrate in Chronic-Active Antibody-Mediated Rejection. Frontiers in immunology 2020 (PMID 32117198)
Tissue: Kidney
Condition: normal

Marker genes (657):
- IGKV3D-11: single-cell sequencing (PMID 30093597)
- IGHG4: single-cell sequencing (PMID 30093597)
- NAA50: single-cell sequencing (PMID 30093597)
- DDAH2: single-cell sequencing (PMID 30093597)
- ASB15: single-cell sequencing (PMID 30093597)
- FCRL1: review (PMID 34843404)
- CARMIL1: reported as LRRC16A; single-cell sequencing (PMID 30093597)
- NEK9: single-cell sequencing (PMID 30093597)
- ZFAS1: single-cell sequencing (PMID 30093597)
- ELOA: reported as TCEB3; single-cell sequencing (PMID 30093597)
- UHRF1: single-cell sequencing (PMID 30093597)
- AMN1: single-cell sequencing (PMID 30093597)
- EFHC1: single-cell sequencing (PMID 30093597)
- SELENOF: reported as SEP15; single-cell sequencing (PMID 30093597)
- CCN2: reported as CTGF; single-cell sequencing (PMID 30093597)
- APOM: single-cell sequencing (PMID 30093597)
- ZNF92: single-cell sequencing (PMID 30093597)
- LEMD3: single-cell sequencing (PMID 30093597)
- KHDRBS2: single-cell sequencing (PMID 30093597)
- HYI: single-cell sequencing (PMID 30093597)
- SCARNA2: single-cell sequencing (PMID 30093597)
- MRPS27: single-cell sequencing (PMID 30093597)
- HLA-DOB: single-cell sequencing (PMID 30093597)
- SNX2: single-cell sequencing (PMID 30093597)
- WFDC2: single-cell sequencing (PMID 30093597)
- EZR: single-cell sequencing (PMID 30093597)
- LY86: single-cell sequencing (PMID 30093597)
- SPINT2: single-cell sequencing (PMID 30093597)
- IGLC7 (immunoglobulin lambda constant 7): single-cell sequencing (PMID 30093597)
- MRPS25: single-cell sequencing (PMID 30093597)
- CAV1: single-cell sequencing (PMID 30093597)
- EBLN3P: reported as EBLN3; single-cell sequencing (PMID 30093597)
- SOBP: single-cell sequencing (PMID 30093597)
- SUCLA2: single-cell sequencing (PMID 30093597)
- ZBP1: single-cell sequencing (PMID 30093597)
- IGLV6-57: single-cell sequencing (PMID 30093597)
- EPN2 (epsin 2): single-cell sequencing (PMID 30093597)
- FAM111B: single-cell sequencing (PMID 30093597)
- MAP3K20-AS1: reported as MLK7-AS1; single-cell sequencing (PMID 30093597)
- OAS1: single-cell sequencing (PMID 30093597)
- BAK1: single-cell sequencing (PMID 30093597)
- AIDA: single-cell sequencing (PMID 30093597)
- COL4A4: single-cell sequencing (PMID 30093597)
- AKAP12 (A-kinase anchoring protein 12): single-cell sequencing (PMID 30093597)
- ITSN2: single-cell sequencing (PMID 30093597)
- KCNN3 (potassium calcium-activated channel subfamily N member 3): single-cell sequencing (PMID 30093597)
- HSP90AB1: single-cell sequencing (PMID 30093597)
- TCEAL9: reported as WBP5; single-cell sequencing (PMID 30093597)
- TEX9: single-cell sequencing (PMID 30093597)
- METTL17: single-cell sequencing (PMID 30093597)
- SP100: single-cell sequencing (PMID 30093597)
- SIPA1L3: single-cell sequencing (PMID 30093597)
- ASB13: single-cell sequencing (PMID 30093597)
- GEMIN7: single-cell sequencing (PMID 30093597)
- DNAJC9: single-cell sequencing (PMID 30093597)
- DNAJC5B: single-cell sequencing (PMID 30093597)
- BIRC3: single-cell sequencing (PMID 30093597)
- SYNGR2: single-cell sequencing (PMID 30093597)
- SHPRH: single-cell sequencing (PMID 30093597)
- GPR183: single-cell sequencing (PMID 30093597)
- RABEP1: single-cell sequencing (PMID 30093597)
- CACNB4: single-cell sequencing (PMID 30093597)
- ARSA: single-cell sequencing (PMID 30093597)
- RNGTT: single-cell sequencing (PMID 30093597)
- BICD1 (BICD cargo adaptor 1): single-cell sequencing (PMID 30093597)
- SLC35B2 (solute carrier family 35 member B2): single-cell sequencing (PMID 30093597)
- RPL22L1: single-cell sequencing (PMID 30093597)
- ACAD10: single-cell sequencing (PMID 30093597)
- IGHV6-1: single-cell sequencing (PMID 30093597)
- EGFL7: single-cell sequencing (PMID 30093597)
- SPIB: single-cell sequencing (PMID 30093597)
- SLC1A4: single-cell sequencing (PMID 30093597)
- IGHG1: single-cell sequencing (PMID 30093597)
- FA2H: single-cell sequencing (PMID 30093597)
- LAMP5: single-cell sequencing (PMID 30093597)
- SELL (selectin L): single-cell sequencing (PMID 30093597)
- TLR10: single-cell sequencing (PMID 30093597)
- WNT16: single-cell sequencing (PMID 30093597)
- EHHADH: single-cell sequencing (PMID 30093597)
- VPREB3: single-cell sequencing (PMID 30093597)
- IGLC3: single-cell sequencing (PMID 30093597)
- USP8: single-cell sequencing (PMID 30093597)
- PKHD1L1: single-cell sequencing (PMID 30093597)
- HDAC9: single-cell sequencing (PMID 30093597)
- ALG14: single-cell sequencing (PMID 30093597)
- SLC7A9: single-cell sequencing (PMID 30093597)
- LDHD: single-cell sequencing (PMID 30093597)
- AMT: single-cell sequencing (PMID 30093597)
- FCER2: single-cell sequencing (PMID 30093597)
- GH1: single-cell sequencing (PMID 30093597)
- UPF2: single-cell sequencing (PMID 30093597)
- PLEKHG1: single-cell sequencing (PMID 30093597)
- LAMC1: single-cell sequencing (PMID 30093597)
- GLO1: single-cell sequencing (PMID 30093597)
- BCAS4: single-cell sequencing (PMID 30093597)
- HLA-DRB5: single-cell sequencing (PMID 30093597)
- POU2AF1: single-cell sequencing (PMID 30093597)
- SYNPO: single-cell sequencing (PMID 30093597)
- RAPGEF5: single-cell sequencing (PMID 30093597)
- NFKBID: single-cell sequencing (PMID 30093597)
- Abcam: experiment (PMID 32217761)
- SHISAL2A: reported as FAM159A; single-cell sequencing (PMID 30093597)
- HLA-E (major histocompatibility complex, class I, E): single-cell sequencing (PMID 30093597)
- LY6D: review (PMID 34843404)
- ABHD10: single-cell sequencing (PMID 30093597)
- CD180: single-cell sequencing (PMID 30093597)
- MCEE: single-cell sequencing (PMID 30093597)
- YPEL3: single-cell sequencing (PMID 30093597)
- SESTD1: single-cell sequencing (PMID 30093597)
- TNFRSF17: single-cell sequencing (PMID 30093597)
- PLEKHG7: single-cell sequencing (PMID 30093597)
- PPM1K: single-cell sequencing (PMID 30093597)
- FFAR1: single-cell sequencing (PMID 30093597)
- IGLV3-1: single-cell sequencing (PMID 30093597)
- HDIP1: single-cell sequencing (PMID 30093597)
- LYRM4: single-cell sequencing (PMID 30093597)
- CCDC32: reported as C15orf57; single-cell sequencing (PMID 30093597)
- ATP6V0A1: single-cell sequencing (PMID 30093597)
- SLC22A7: single-cell sequencing (PMID 30093597)
- IL2RA: single-cell sequencing (PMID 30093597)
- SNX29: single-cell sequencing (PMID 30093597)
- LSM7: single-cell sequencing (PMID 30093597)
- MRPS16: single-cell sequencing (PMID 30093597)
- TFEB: single-cell sequencing (PMID 30093597)
- UQCRH: single-cell sequencing (PMID 30093597)
- REPS2: single-cell sequencing (PMID 30093597)
- GLDC: single-cell sequencing (PMID 30093597)
- CCNB1IP1: single-cell sequencing (PMID 30093597)
- AQP7: single-cell sequencing (PMID 30093597)
- EIF4B: single-cell sequencing (PMID 30093597)
- ECSIT: single-cell sequencing (PMID 30093597)
- SORD: single-cell sequencing (PMID 30093597)
- ZNF532: single-cell sequencing (PMID 30093597)
- GPC3: single-cell sequencing (PMID 30093597)
- IFNG-AS1: single-cell sequencing (PMID 30093597)
- CD40: experiment (PMID 30093597); single-cell sequencing (PMID 30093597)
- AHCYL1: single-cell sequencing (PMID 30093597)
- TRAF3: single-cell sequencing (PMID 30093597)
- IGHD: single-cell sequencing (PMID 30093597)
- ALKBH7: single-cell sequencing (PMID 30093597)
- PARP1: single-cell sequencing (PMID 30093597)
- SETMAR (SET and mariner transposase domain methyltransferase): reported as Mar1; single-cell sequencing (PMID 30093597)
- CHTF8: single-cell sequencing (PMID 30093597)
- IGHGP: single-cell sequencing (PMID 30093597)
- UVRAG: single-cell sequencing (PMID 30093597)
- IGLV7-43: single-cell sequencing (PMID 30093597)
- SNTA1 (syntrophin alpha 1): single-cell sequencing (PMID 30093597)
- DUSP22: single-cell sequencing (PMID 30093597)
- GPD1: single-cell sequencing (PMID 30093597)
- TTC14: single-cell sequencing (PMID 30093597)
- NEK6: single-cell sequencing (PMID 30093597)
- LGR4: single-cell sequencing (PMID 30093597)
- ADAM19: single-cell sequencing (PMID 30093597)
- COCH: single-cell sequencing (PMID 30093597)
- SYVN1: single-cell sequencing (PMID 30093597)
- ATRX: single-cell sequencing (PMID 30093597)
- CLPTM1L: single-cell sequencing (PMID 30093597)
- CBX7: single-cell sequencing (PMID 30093597)
- AKR1C1: single-cell sequencing (PMID 30093597)
- MICAL3: single-cell sequencing (PMID 30093597)
- TIMM9: single-cell sequencing (PMID 30093597)
- AIM2: single-cell sequencing (PMID 30093597)
- LYL1 (LYL1 basic helix-loop-helix family member): single-cell sequencing (PMID 30093597)
- C12orf42: single-cell sequencing (PMID 30093597)
- FAM27C: single-cell sequencing (PMID 30093597)
- CYB5R5: single-cell sequencing (PMID 30093597)
- LRRC4C: single-cell sequencing (PMID 30093597)
- DENND5B: single-cell sequencing (PMID 30093597)
- TRIP11: single-cell sequencing (PMID 30093597)
- TRAPPC8: single-cell sequencing (PMID 30093597)
- SLC2A11: single-cell sequencing (PMID 30093597)
- ZNG1E: single-cell sequencing (PMID 30093597)
- DHTKD1: single-cell sequencing (PMID 30093597)
- NFKB2: single-cell sequencing (PMID 30093597)
- CHPF: single-cell sequencing (PMID 30093597)
- SHMT2 (serine hydroxymethyltransferase 2): single-cell sequencing (PMID 30093597)
- IGKV3D-20: single-cell sequencing (PMID 30093597)
- HLA-DQB2: single-cell sequencing (PMID 30093597)
- UGT2A1: single-cell sequencing (PMID 30093597)
- FCGR2B: single-cell sequencing (PMID 30093597)
- IRAG2: reported as LRMP; single-cell sequencing (PMID 30093597)
- EEF1B2: single-cell sequencing (PMID 30093597)
- DHX29: single-cell sequencing (PMID 30093597)
- ATG101: single-cell sequencing (PMID 30093597)
- STRADB: single-cell sequencing (PMID 30093597)
- IL13RA1 (interleukin 13 receptor subunit alpha 1): single-cell sequencing (PMID 30093597)
- ISG20: single-cell sequencing (PMID 30093597)
- MSL3: single-cell sequencing (PMID 30093597)
- CNKSR1: single-cell sequencing (PMID 30093597)
- ECE1 (endothelin converting enzyme 1): single-cell sequencing (PMID 30093597)
- KLF13: single-cell sequencing (PMID 30093597)
- PRMT1: single-cell sequencing (PMID 30093597)
- CHAC2: single-cell sequencing (PMID 30093597)
- HCCS: single-cell sequencing (PMID 30093597)
- LYPLAL1: single-cell sequencing (PMID 30093597)
- IGKC (immunoglobulin kappa constant): single-cell sequencing (PMID 30093597)
- KDM5D: single-cell sequencing (PMID 30093597)
- CHPT1: single-cell sequencing (PMID 30093597)
- SNHG32: reported as C6orf48; single-cell sequencing (PMID 30093597)
- SGO1: reported as SGOL1; single-cell sequencing (PMID 30093597)
- SSPN: single-cell sequencing (PMID 30093597)
- TNFAIP8: single-cell sequencing (PMID 30093597)
- MED31: single-cell sequencing (PMID 30093597)
- PRXL2A: reported as FAM213A; single-cell sequencing (PMID 30093597)
- QTRT1: single-cell sequencing (PMID 30093597)
- IGKV1-5: single-cell sequencing (PMID 30093597)
- PDLIM1: single-cell sequencing (PMID 30093597)
- GMDS: single-cell sequencing (PMID 30093597)
- PTOV1: single-cell sequencing (PMID 30093597)
- AVP: single-cell sequencing (PMID 30093597)
- SPATS2: single-cell sequencing (PMID 30093597)
- CLMB: single-cell sequencing (PMID 30093597)
- BTK: single-cell sequencing (PMID 30093597)
- NFKBIE: single-cell sequencing (PMID 30093597)
- RPL17: single-cell sequencing (PMID 30093597)
- GPR160: single-cell sequencing (PMID 30093597)
- MTHFD2L: single-cell sequencing (PMID 30093597)
- TMUB2: single-cell sequencing (PMID 30093597)
- MOXD1: single-cell sequencing (PMID 30093597)
- UBE2N (ubiquitin conjugating enzyme E2 N): single-cell sequencing (PMID 30093597)
- CHMP7: single-cell sequencing (PMID 30093597)
- SMARCB1: single-cell sequencing (PMID 30093597)
- PGM3: single-cell sequencing (PMID 30093597)
- WDFY4: single-cell sequencing (PMID 30093597)
- SRP14-DT: reported as SRP14-AS1; single-cell sequencing (PMID 30093597)
- STAG3: single-cell sequencing (PMID 30093597)
- RBBP7: single-cell sequencing (PMID 30093597)
- ODC1 (ornithine decarboxylase 1): single-cell sequencing (PMID 30093597)
- TCF19 (transcription factor 19): single-cell sequencing (PMID 30093597)
- IFNGR2: single-cell sequencing (PMID 30093597)
- FBXO3: single-cell sequencing (PMID 30093597)
- METTL25: single-cell sequencing (PMID 30093597)
- OXCT1 (3-oxoacid CoA-transferase 1): single-cell sequencing (PMID 30093597)
- ENAM: single-cell sequencing (PMID 30093597)
- CENPM: single-cell sequencing (PMID 30093597)
- CTSH: single-cell sequencing (PMID 30093597)
- CD79B: review (PMID 34843404)
- LSM12: single-cell sequencing (PMID 30093597)
- SRM: single-cell sequencing (PMID 30093597)
- CD79A: experiment (PMID 35213222); review (PMID 34843404)
- NOP53: reported as GLTSCR2; single-cell sequencing (PMID 30093597)
- SWAP70: single-cell sequencing (PMID 30093597)
- STEAP1B: single-cell sequencing (PMID 30093597)
- IGHG2: experiment (PMID 32754283); single-cell sequencing (PMID 30093597)
- DGKD: single-cell sequencing (PMID 30093597)
- RASSF6 (Ras association domain family member 6): single-cell sequencing (PMID 30093597)
- RUNDC1: single-cell sequencing (PMID 30093597)
- CLECL1: single-cell sequencing (PMID 30093597)
- TMEM243: single-cell sequencing (PMID 30093597)
- AKAP19: single-cell sequencing (PMID 30093597)
- ab31947: experiment (PMID 32217761)
- FAM3C: single-cell sequencing (PMID 30093597)
- WDR4 (WDR4 tRNA N7-guanosine methyltransferase non-catalytic subunit): single-cell sequencing (PMID 30093597)
- TPD52: single-cell sequencing (PMID 30093597)
- NDUFAF6: single-cell sequencing (PMID 30093597)
- CD19: review (PMID 34843404)
- IGHE: single-cell sequencing (PMID 30093597)
- IGF1: single-cell sequencing (PMID 30093597)
- ATP2A3: single-cell sequencing (PMID 30093597)
- FGD2: single-cell sequencing (PMID 30093597)
- SMDT1: single-cell sequencing (PMID 30093597)
- SLC37A4: single-cell sequencing (PMID 30093597)
- MS4A1: review (PMID 34843404)
- IGLV4-69: single-cell sequencing (PMID 30093597)
- BET1L: single-cell sequencing (PMID 30093597)
- CINP: single-cell sequencing (PMID 30093597)
- BTNL9: single-cell sequencing (PMID 30093597)
- ZNF860: single-cell sequencing (PMID 30093597)
- SGSM3: single-cell sequencing (PMID 30093597)
- XPNPEP2 (X-prolyl aminopeptidase 2): single-cell sequencing (PMID 30093597)
- SH2B2: single-cell sequencing (PMID 30093597)
- TRIM38: single-cell sequencing (PMID 30093597)
- ZNF581: single-cell sequencing (PMID 30093597)
- CEP295: single-cell sequencing (PMID 30093597)
- SLC25A32: single-cell sequencing (PMID 30093597)
- MZB1: experiment (PMID 34687145); single-cell sequencing (PMID 30093597)
- JUP: single-cell sequencing (PMID 30093597)
- FCRLA: single-cell sequencing (PMID 30093597)
- ERN2: single-cell sequencing (PMID 30093597)
- DNAJC10: single-cell sequencing (PMID 30093597)
- CXXC5: single-cell sequencing (PMID 30093597)
- LTB: single-cell sequencing (PMID 30093597)
- KLHL14: single-cell sequencing (PMID 30093597)
- BTLA: single-cell sequencing (PMID 30093597)
- TXNDC5: single-cell sequencing (PMID 30093597)
- RUVBL1: single-cell sequencing (PMID 30093597)
- CD83: single-cell sequencing (PMID 30093597)
- MAN1A1 (mannosidase alpha class 1A member 1): single-cell sequencing (PMID 30093597)
- ZDHHC21: single-cell sequencing (PMID 30093597)
- PSENEN: single-cell sequencing (PMID 30093597)
- PYCR1: single-cell sequencing (PMID 30093597)
- CNPY3: single-cell sequencing (PMID 30093597)
- HSPA13: single-cell sequencing (PMID 30093597)
- CD22: review (PMID 34843404)
- ADAM28: single-cell sequencing (PMID 30093597)
- ANKHD1: single-cell sequencing (PMID 30093597)
- SNHG19: single-cell sequencing (PMID 30093597)
- LAGE3: single-cell sequencing (PMID 30093597)
- CR1: single-cell sequencing (PMID 30093597)
- GUCD1: single-cell sequencing (PMID 30093597)
- SNX22 (sorting nexin 22): single-cell sequencing (PMID 30093597)
- SCPEP1: single-cell sequencing (PMID 30093597)
- REXO1: single-cell sequencing (PMID 30093597)
- NME7 (NME/NM23 family member 7): single-cell sequencing (PMID 30093597)
- PTGES2: single-cell sequencing (PMID 30093597)
- FAM30A: reported as KIAA0125; single-cell sequencing (PMID 30093597)
- RCSD1: single-cell sequencing (PMID 30093597)
- MRPS2: single-cell sequencing (PMID 30093597)
- MYCBP2: single-cell sequencing (PMID 30093597)
- SP110: single-cell sequencing (PMID 30093597)
- EMC9: single-cell sequencing (PMID 30093597)
- FGB (fibrinogen beta chain): single-cell sequencing (PMID 30093597)
- PNISR: single-cell sequencing (PMID 30093597)
- GEN1: single-cell sequencing (PMID 30093597)
- POU2F2 (POU class 2 homeobox 2): single-cell sequencing (PMID 30093597)
- NAP1L1: single-cell sequencing (PMID 30093597)
- RRAGC: single-cell sequencing (PMID 30093597)
- DAXX: single-cell sequencing (PMID 30093597)
- PRDM2: single-cell sequencing (PMID 30093597)
- BEND5: single-cell sequencing (PMID 30093597)
- ABCB4: single-cell sequencing (PMID 30093597)
- BLK: single-cell sequencing (PMID 30093597)
- TAF1D: single-cell sequencing (PMID 30093597)
- METTL8: single-cell sequencing (PMID 30093597)
- BCL7A: single-cell sequencing (PMID 30093597)
- ZCCHC7 (zinc finger CCHC-type containing 7): single-cell sequencing (PMID 30093597)
- PCMTD1: single-cell sequencing (PMID 30093597)
- CASP2: single-cell sequencing (PMID 30093597)
- CCNI: single-cell sequencing (PMID 30093597)
- ERO1B: single-cell sequencing (PMID 30093597)
